# GO0010875 positive regulation of cholesterol efflux

Organism: Mus musculus
Source: miEAA, miRWalk GO mature

microRNAs (20):
mmu-let-7b-5p mmu-miR-17-5p mmu-miR-181a-5p mmu-miR-190a-5p mmu-miR-195a-5p mmu-miR-199a-5p mmu-miR-19b-3p mmu-miR-223-3p mmu-miR-24-3p mmu-miR-26a-5p mmu-miR-301b-3p mmu-miR-33-5p mmu-miR-340-5p mmu-miR-34a-5p mmu-miR-425-5p mmu-miR-449a-5p mmu-miR-758-3p mmu-miR-7b-5p mmu-miR-9-5p mmu-miR-93-5p
